Organism: Homo sapiens
Source: Harmonizome dataset HMDB Metabolites of Enzymes
Set type: metabolite
Association: protein-metabolite associations by manual literature curation
Measurement: association by literature curation

Genes (34):
DGAT1, APOB, MOGAT1, MOGAT2, PNPLA3, CPT1B, CPT1A, PNPLA4, APOA5, LPL, PNLIPRP2, SLC27A1, PNLIP, LIPA, LIPE, LIPC, APOA1, APOC3, DGAT2, MTTP, CD36, P4HB, APOA4, CEL, CPT2,
CETP, LIPG, APOE, CES1, MOGAT3, MGLL, LIPF, PNLIPRP1, PLB1

Gene set: TG(16:1(9Z)/18:4(6Z,9Z,12Z,15Z)/20:2n6)
Link: http://www.hmdb.ca/metabolites/HMDB48950
